EIF1AX
Homo sapiens, Enrichr library huMAP

Set type: proteins that physically interact with the named protein or belong to its complex
Resource: http://proteincomplexes.org/

Genes (33):
RPL24 RPL13 EIF3E DHX29 RPL11 NPM3 RPL23 RPL18 RPS4X RPS3A RPL6 MPG EMG1 RPL9 RPL31 RPS25 FAU BTF3 NAP1L4 G3BP1 RPS13 RPS18 RPL21 RPS26 NAP1L1
RPS3 DDX47 RACK1 RPS15A RPL23A RPL10A RPL27A RPS19
